neutrophil activation involved in immune response
Mus musculus, Gene Ontology annotations

The change in morphology and behavior of a neutrophil resulting from exposure to a cytokine, chemokine, cellular ligand, or soluble factor, leading to the initiation or perpetuation of an immune response.

Identifier: GO:0002283
Parent terms: is a myeloid cell activation involved in immune response; is a neutrophil activation
Child terms with annotated genes: neutrophil degranulation (6)
Aspect: biological process
Evidence codes: IBA biological aspect of ancestor; IDA direct assay; IGI genetic interaction; IMP mutant phenotype

Genes annotated directly (8):
- Syk (spleen tyrosine kinase): involved in, IMP PMID:17086186; IBA
- Dnase1l3 (deoxyribonuclease 1-like 3): involved in, IDA PMID:29191910
- Tyrobp (TYRO protein tyrosine kinase binding protein): involved in, IMP PMID:17086186; IBA
- Myd88 (myeloid differentiation primary response gene 88): acts upstream of or within, IGI with Scnn1b (part of inflammatory response) PMID:22419116
- Scnn1b (sodium channel, nonvoltage-gated 1 beta): acts upstream of or within, IDA (part of inflammatory response) PMID:22419116; IGI with Myd88 (part of inflammatory response) PMID:22419116
- Dnase1 (deoxyribonuclease I): involved in, IDA PMID:29191910
- Gkn2 (gastrokine 2): acts upstream of or within, IMP PMID:32226647
- Fcer1g (Fc receptor, IgE, high affinity I, gamma polypeptide): involved in, IMP PMID:17086186

Further genes annotated to more specific terms (6):
Anxa3, Myo1f, Stx11, Stxbp2, Stxbp3, Vamp7
